XX males
Homo sapiens, DisGeNET, curated associations

UMLS: C0432475
Class: Disease or Syndrome

Associated genes (4):
- SOX3 (SRY-box transcription factor 3): score 0.33; ORPHANET; 2 papers
- SOX9 (SRY-box transcription factor 9): score 0.32; ORPHANET; 1 papers
- NR0B1 (nuclear receptor subfamily 0 group B member 1): score 0.30; ORPHANET; 1 papers
- NR5A1 (nuclear receptor subfamily 5 group A member 1): score 0.30; ORPHANET; 1 papers
